# granulosa cell

Organism: Rattus norvegicus
Source: TISSUES (Jensen lab), knowledge channel; confidence from 1 to 5
Aspect: BrendaTissueOBO

One of the estrogen-secreting cells of the epithelial lining of a graafian follicle or its follicular precursor.

Genes annotated directly (3):
- Prkar2b (protein kinase cAMP-dependent type II regulatory subunit beta): confidence 4, UniProtKB-RC
- Tox2 (TOX high mobility group box family member 2): confidence 4, UniProtKB-RC
- Usf2 (upstream transcription factor 2, c-fos interacting): confidence 4, UniProtKB-RC

Identifier: BTO:0000542
Parent terms: part of mature ovarian follicle; part of immature ovarian follicle
